Organism: Mus musculus
Source: Alliance of Genome Resources disease annotations
Evidence codes: IEA electronic annotation

Associated genes (1):
- Chsy1 (chondroitin sulfate synthase 1): implicated via orthology, IEA based on CHSY1 (Hsa)

Disease: temtamy preaxial brachydactyly syndrome
A syndrome that is characterized by brachydactyly, hyperphalangism of digits, facial dysmorphism, dental anomalies, sensorineural hearing loss, delayed motor and mental development, and growth retardation and has material basis in homozygous mutation in the CHSY1 gene.
Identifier: DOID:0050814
Synonyms: CHSY1-RELATED CONDITION; Preaxial brachydactyly syndrome, Temtamy type; TPBS
Parent terms: is a brachydactyly; is a autosomal recessive disease; is a intellectual disability; is a syndrome; is a Mouth Abnormalities; is a Deafness; is a Tooth Abnormalities
